Organism: Danio rerio
Source: Alliance of Genome Resources disease annotations
Evidence codes: IEA electronic annotation

Associated genes (2):
- arhgef15b (Rho guanine nucleotide exchange factor 15b): implicated via orthology, IEA based on ARHGEF15 (Hsa)
- arhgef15a (Rho guanine nucleotide exchange factor 15a): implicated via orthology, IEA based on ARHGEF15 (Hsa)

Disease: brain small vessel disease 5 with osteoporosis
A brain small vessel disease characterized by onset of neurologic symptoms in adulthood. Features include cognitive decline, psychiatric disturbances, osteoporosis with frequent fractures, and cerebral infarctions associated with brain imaging abnormalities, including lacunal infarcts, microbleeds, enlarged perivascular spaces, white matter abnormalities, and brain atrophy that has material basis in heterozygous mutation in the ARHGEF15 gene on chromosome 17p13.
Identifier: DOID:0061235
Synonyms: ARHGEF15-RELATED CONDITION; brain small vessel disease 5; BSVD5
Parent terms: is a autosomal dominant disease; is a brain small vessel disease
